Organism: Homo sapiens
Source: Harmonizome dataset DisGeNET Gene-Disease Associations
Set type: disease
Association: gene-disease associations curated from genetic association studies
Measurement: genetic association by data aggregation from genome-wide association and other genetic association studies

Genes (93):
- ACE (angiotensin I converting enzyme)
- ACTB (actin beta)
- ADRB2 (adrenoceptor beta 2)
- AFM (afamin)
- ALPP (alkaline phosphatase, placental)
- APEX1 (apurinic/apyrimidinic endodeoxyribonuclease 1)
- AQP1 (aquaporin 1 (Colton blood group))
- AQP5 (aquaporin 5)
- ASRGL1 (asparaginase and isoaspartyl peptidase 1)
- ATRNL1 (attractin like 1)
- BCAR1 (BCAR1 scaffold protein, Cas family member)
- BEST1 (bestrophin 1)
- BFAR (bifunctional apoptosis regulator)
- BMP2 (bone morphogenetic protein 2)
- CCL27 (C-C motif chemokine ligand 27)
- CHRD (chordin)
- CHRM3 (cholinergic receptor muscarinic 3)
- CRP (C-reactive protein)
- DKKL1 (dickkopf like acrosomal protein 1)
- DMD (dystrophin)
- DNAH9 (dynein axonemal heavy chain 9)
- DNASE1 (deoxyribonuclease 1)
- DSC3 (desmocollin 3)
- EGR1 (early growth response 1)
- ENKUR (enkurin, TRPC channel interacting protein)
- FCGR2B (Fc gamma receptor IIb)
- FEN1 (flap structure-specific endonuclease 1)
- FGF1 (fibroblast growth factor 1)
- FN1 (fibronectin 1)
- FTH1 (ferritin heavy chain 1)
- FZD4 (frizzled class receptor 4)
- GPR151 (G protein-coupled receptor 151)
- GPRC6A (G protein-coupled receptor class C group 6 member A)
- GYPA (glycophorin A (MNS blood group))
- HAMP (hepcidin antimicrobial peptide)
- HIF1A (hypoxia inducible factor 1 subunit alpha)
- HMBS (hydroxymethylbilane synthase)
- HMGB1 (high mobility group box 1)
- ICAM1 (intercellular adhesion molecule 1)
- IFNG (interferon gamma)
- IMMT (inner membrane mitochondrial protein)
- ISYNA1 (inositol-3-phosphate synthase 1)
- JMJD6 (jumonji domain containing 6, arginine demethylase and lysine hydroxylase)
- KDR (kinase insert domain receptor)
- LGR6 (leucine rich repeat containing G protein-coupled receptor 6)
- LPAR3 (lysophosphatidic acid receptor 3)
- LTB (lymphotoxin beta)
- MINDY4 (MINDY lysine 48 deubiquitinase 4)
- MMP3 (matrix metallopeptidase 3)
- MRGPRX1 (MAS related GPR family member X1)
- MRGPRX3 (MAS related GPR family member X3)
- MRGPRX4 (MAS related GPR family member X4)
- NAT10 (N-acetyltransferase 10)
- NDC80 (NDC80 kinetochore complex component)
- NR1H4 (nuclear receptor subfamily 1 group H member 4)
- OGFR (opioid growth factor receptor)
- OXER1 (oxoeicosanoid receptor 1)
- PDLIM3 (PDZ and LIM domain 3)
- PIAS2 (protein inhibitor of activated STAT 2)
- POLG (DNA polymerase gamma, catalytic subunit)
- PSMG2 (proteasome assembly chaperone 2)
- PSMG3 (proteasome assembly chaperone 3)
- PTH (parathyroid hormone)
- PTRH1 (peptidyl-tRNA hydrolase 1 homolog)
- RARB (retinoic acid receptor beta)
- REG3A (regenerating family member 3 alpha)
- RIPPLY3 (ripply transcriptional repressor 3)
- ROM1 (retinal outer segment membrane protein 1)
- RUNX2 (RUNX family transcription factor 2)
- SELL (selectin L)
- SEPTIN4 (septin 4)
- SERPINF2 (serpin family F member 2)
- SIT1 (signaling threshold regulating transmembrane adaptor 1)
- SLC12A5 (solute carrier family 12 member 5)
- SLC27A4 (solute carrier family 27 member 4)
- SLC35B2 (solute carrier family 35 member B2)
- SLPI (secretory leukocyte peptidase inhibitor)
- SMIM10L2A (small integral membrane protein 10 like 2A)
- SMIM10L2B (small integral membrane protein 10 like 2B)
- SOX9 (SRY-box transcription factor 9)
- SPINK1 (serine peptidase inhibitor Kazal type 1)
- TBCE (tubulin folding cofactor E)
- TFAM (transcription factor A, mitochondrial)
- TG (thyroglobulin)
- TRPC3 (transient receptor potential cation channel subfamily C member 3)
- TSPO (translocator protein)
- TWNK (twinkle mtDNA helicase)
- VDR (vitamin D receptor)
- VEGFA (vascular endothelial growth factor A)
- VPS36 (vacuolar protein sorting 36 homolog)
- XPA (XPA, DNA damage recognition and repair factor)
- ZBTB17 (zinc finger and BTB domain containing 17)
- ZNF143 (zinc finger protein 143)

Set: Decompression Sickness
Link: https://www.disgenet.org/browser/0/1/0/C0011119
